Norovirus GI Pro
Homo sapiens, Enrichr library Virus-Host PPI P-HIPSTer 2020

Set type: human proteins that interact, or are predicted to interact, with a virus or viral protein
Resource: http://phipster.org/

Genes (11):
- F2 (coagulation factor II, thrombin)
- HSP90AA1 (heat shock protein 90 alpha family class A member 1)
- EP300 (EP300 lysine acetyltransferase)
- STAT3 (signal transducer and activator of transcription 3)
- STAT1 (signal transducer and activator of transcription 1)
- ATM (ATM serine/threonine kinase)
- SRC (SRC proto-oncogene, non-receptor tyrosine kinase)
- HSP90AB1 (heat shock protein 90 alpha family class B member 1)
- VCP (valosin containing protein)
- GRB2 (growth factor receptor bound protein 2)
- BRCA1 (BRCA1 DNA repair associated)
